Organism: Arabidopsis thaliana
Source: Gene Ontology annotations
Aspect: biological process
Evidence codes: IEA electronic annotation

Genes annotated directly: involved in, IEA (6):
- UGE3 (UDP-D-glucose/UDP-D-galactose 4-epimerase 3)
- UGE1 (UDP-D-glucose/UDP-D-galactose 4-epimerase 1)
- MEE25 (NAD(P)-binding Rossmann-fold superfamily protein)
- AT4G20460 (NAD(P)-binding Rossmann-fold superfamily protein)
- DUR (NAD(P)-binding Rossmann-fold superfamily protein)
- MUR4 (NAD(P)-binding Rossmann-fold superfamily protein)

GO term: UDP-L-arabinose biosynthetic process
The chemical reactions and pathways resulting in the formation of UDP-L-arabinose, uridinediphosphoarabinose, a substance composed of arabinose in glycosidic linkage with uridine diphosphate.
Identifier: GO:0033358
Synonyms: UDP-L-arabinose anabolism; UDP-L-arabinose biosynthesis; UDP-L-arabinose formation; UDP-L-arabinose synthesis
Parent terms: is a nucleotide-sugar biosynthetic process; is a UDP-L-arabinose metabolic process
